Hyperchloremic metabolic acidosis
Homo sapiens, Human Phenotype Ontology gene annotations

A form of metabolic acidosis with increased serum chloride levels.

Identifier: HP:0004918
Synonyms: Non-gap acidosis
Parent terms: is a Metabolic acidosis; is a Hyperchloremic acidosis

Genes with this phenotype in their diseases (13):
- ATP6V1B1 (ATPase H+ transporting V1 subunit B1): renal tubular acidosis, distal, 2, with progressive sensorineural hearing loss (OMIM:267300, 2/2)
- CTNS (cystinosin, lysosomal cystine transporter): Infantile nephropathic cystinosis (ORPHA:411629, very frequent)
- CUL3 (cullin 3): pseudohypoaldosteronism type 2E (OMIM:614496)
- EHHADH (enoyl-CoA hydratase and 3-hydroxyacyl CoA dehydrogenase): Primary Fanconi renotubular syndrome (ORPHA:3337, very frequent)
- GALT (galactose-1-phosphate uridylyltransferase): classic galactosemia (OMIM:230400)
- GATM (glycine amidinotransferase): Primary Fanconi renotubular syndrome (ORPHA:3337, very frequent)
- KLHL3 (kelch like family member 3): pseudohypoaldosteronism type 2D (OMIM:614495)
- NDUFAF6 (NADH:ubiquinone oxidoreductase complex assembly factor 6): Fanconi renotubular syndrome 5 (OMIM:618913); Primary Fanconi renotubular syndrome (ORPHA:3337, very frequent)
- NEUROG3 (neurogenin 3): congenital malabsorptive diarrhea 4 (OMIM:610370, 3/3); Enteric anendocrinosis (ORPHA:83620, very frequent)
- SLC34A1 (solute carrier family 34 member 1): Primary Fanconi renotubular syndrome (ORPHA:3337, very frequent)
- SLC4A1 (solute carrier family 4 member 1 (Diego blood group)): renal tubular acidosis, distal, 4, with hemolytic anemia (OMIM:611590)
- WNK1 (WNK lysine deficient protein kinase 1): pseudohypoaldosteronism type 2C (OMIM:614492)
- WNK4 (WNK lysine deficient protein kinase 4): pseudohypoaldosteronism type 2B (OMIM:614491)
